# positive regulation of cellular response to gamma radiation

Organism: Caenorhabditis elegans
Source: Gene Ontology annotations
Aspect: biological process
Evidence codes: IGI genetic interaction; IMP mutant phenotype

Any process that activates or increases the frequency, rate or extent of cellular response to gamma radiation.

Genes annotated directly (2):
- ced-3 (Cell death protein 3 subunit p17): involved in, IGI with csp-1 PMID:23505386; IMP PMID:23505386
- csp-1 (Caspase A subunit p16): involved in, IGI with ced-3 PMID:23505386

Identifier: GO:1905845
Synonyms: up regulation of cellular response to gamma radiation; up-regulation of cellular response to gamma radiation; upregulation of cellular response to gamma radiation
Parent terms: is a positive regulation of cellular process; is a regulation of cellular response to gamma radiation; is a positive regulation of response to gamma radiation
Regulates: positively regulates cellular response to gamma radiation
